# thin uterus

Organism: Mus musculus
Source: Mouse Genome Informatics, Mammalian Phenotype annotations of single-gene genotypes

reduced thickness or depth of the female muscular organ of gestation

Genes whose perturbation gives this phenotype (10):
- Wnt7a (WNT family member 7A): Wnt7a<tm1Amc>/Wnt7a<tm1Amc> PMID:9790192
- Lhcgr (luteinizing hormone/choriogonadotropin receptor): Lhcgr<tm1Hht>/Lhcgr<tm1Hht> PMID:11145748; Lhcgr<tm1Zmlei>/Lhcgr<tm1Zmlei> PMID:11145749
- Crtc1 (CREB regulated transcription coactivator 1): Crtc1<Gt(XK522)Byg>/Crtc1<Gt(XK522)Byg> PMID:18758446
- Npc1 (NPC intracellular cholesterol transporter 1): Npc1<m1N>/Npc1<m1N> PMID:15105438
- Sirt1 (sirtuin 1): Sirt1<tm1Mcby>/Sirt1<tm1Mcby> PMID:12482959
- Acvr2a (activin receptor IIA): Acvr2a<tm1Zuk>/Acvr2a<tm1Zuk> PMID:7885474
- Fshr (follicle stimulating hormone receptor): Fshr<tm1Saco>/Fshr<tm1Saco> PMID:9811848; Fshr<tm1Saco>/Fshr<tm1Saco> PMID:11089565
- Gnrhr (gonadotropin releasing hormone receptor): Gnrhr<Gt(181A6)Cmhd>/Gnrhr<Gt(181A6)Cmhd> PMID:20068010
- Cftr (CF transmembrane conductance regulator): Cftr<tm1Unc>/Cftr<tm1Unc> PMID:18325992; Cftr<tm1Kth>/Cftr<tm1Kth> PMID:18325992
- Hoxa (homeobox A cluster): Hoxa<tm1.1Ssp>/Hoxa<tm1.1Ssp> PMID:23760953

Identifier: MP:0009081
Synonyms: thin metra
Parent terms: is a small uterus
